# regulation of protein localization to adherens junction (GO:1904702)

Organism: Homo sapiens
Source: miEAA, GO Annotations indirect mature

microRNAs (42):
hsa-let-7a-5p, hsa-let-7b-5p, hsa-let-7c-5p, hsa-let-7d-5p, hsa-let-7e-5p, hsa-let-7f-5p, hsa-let-7g-5p, hsa-let-7i-5p, hsa-miR-125b-5p, hsa-miR-130b-5p, hsa-miR-1321, hsa-miR-15a-5p, hsa-miR-15b-5p, hsa-miR-16-5p, hsa-miR-1909-3p, hsa-miR-195-5p, hsa-miR-196a-5p, hsa-miR-222-3p, hsa-miR-320a-3p, hsa-miR-320b, hsa-miR-34a-5p, hsa-miR-4270, hsa-miR-4441, hsa-miR-4458, hsa-miR-4500,
hsa-miR-4700-3p, hsa-miR-4739, hsa-miR-4756-5p, hsa-miR-559, hsa-miR-6132, hsa-miR-6504-3p, hsa-miR-6511b-5p, hsa-miR-656-5p, hsa-miR-661, hsa-miR-6722-3p, hsa-miR-6754-5p, hsa-miR-6799-5p, hsa-miR-6811-5p, hsa-miR-6836-5p, hsa-miR-7151-3p, hsa-miR-8065, hsa-miR-98-5p
